Leukemia_Bogni06_67genes
Homo sapiens, GeneSigDB

Supplementary Table S11: Candidate genes associated with t-ML development among the 267 B- or T-lineage patients. We found 68 probes in common using a cumulative incidence regression model and a Cox regression model (??= 0.01). Probeset: probe set name. Description: Gene annotations for the human U95A chip  available at http://hcapps2.web.stjude.org/hcnetdat/affy/u95Av2.php Relative expression of the probe set in those who did develop t-ML compared to those who did not. P-value for the chi-square test

Tissue: Leukemia
Study organism: Human
Platform: affy_HG-U95Av2
Source paper: PMID 16341039, TableS111

Genes (62):
- 5S_RRNA
- ACOX1 (acyl-CoA oxidase 1)
- ATF6B (activating transcription factor 6 beta)
- ATP1B2 (ATPase Na+/K+ transporting subunit beta 2)
- BLVRA (biliverdin reductase A)
- CCND1 (cyclin D1)
- CCNG1 (cyclin G1)
- CCNG2 (cyclin G2)
- CD2AP (CD2 associated protein)
- CDH2 (cadherin 2)
- CFP (complement factor properdin)
- CLPP (caseinolytic mitochondrial matrix peptidase proteolytic subunit)
- COA1 (cytochrome c oxidase assembly factor 1)
- COX7A1 (cytochrome c oxidase subunit 7A1)
- DEFA3 (defensin alpha 3)
- DNAJA2 (DnaJ heat shock protein family (Hsp40) member A2)
- EFEMP1 (EGF-like fibulin extracellular matrix protein 1)
- EIF3I (eukaryotic translation initiation factor 3 subunit I)
- EPB41 (erythrocyte membrane protein band 4.1)
- FBXO21 (F-box protein 21)
- FLNA (filamin A)
- FMO6P (flavin containing dimethylaniline monoxygenase 6, pseudogene)
- FSCN2 (fascin actin-bundling protein 2, retinal)
- H4C3 (H4 clustered histone 3)
- HNF4A (hepatocyte nuclear factor 4 alpha)
- HNRNPDL (heterogeneous nuclear ribonucleoprotein D like)
- KLRC1 (killer cell lectin like receptor C1)
- LEFTY2 (left-right determination factor 2)
- MAP2K1 (mitogen-activated protein kinase kinase 1)
- MYB (MYB proto-oncogene, transcription factor)
- MYL1 (myosin light chain 1)
- NKTR (natural killer cell triggering receptor)
- NPR2 (natriuretic peptide receptor 2)
- NR2C1 (nuclear receptor subfamily 2 group C member 1)
- PAX5 (paired box 5)
- PGK1 (phosphoglycerate kinase 1)
- PIM2 (Pim-2 proto-oncogene, serine/threonine kinase)
- PREP (prolyl endopeptidase)
- RFNG (RFNG O-fucosylpeptide 3-beta-N-acetylglucosaminyltransferase)
- RGL2 (ral guanine nucleotide dissociation stimulator like 2)
- RPL11 (ribosomal protein L11)
- RPL4 (ribosomal protein L4)
- RPS21 (ribosomal protein S21)
- RPS27A (ribosomal protein S27a)
- S100A2 (S100 calcium binding protein A2)
- SEC22B (SEC22 homolog B, vesicle trafficking protein)
- SEMA6C (semaphorin 6C)
- SLC10A1 (solute carrier family 10 member 1)
- SLC25A6 (solute carrier family 25 member 6)
- SLC35G6 (solute carrier family 35 member G6)
- SNORD58A (small nucleolar RNA, C/D box 58A)
- SRSF5 (serine and arginine rich splicing factor 5)
- SRSF6 (serine and arginine rich splicing factor 6)
- SRSF8 (serine and arginine rich splicing factor 8)
- TREX1 (three prime repair exonuclease 1)
- TULP3 (TUB like protein 3)
- UGT2B15 (UDP glucuronosyltransferase family 2 member B15)
- VAMP3 (vesicle associated membrane protein 3)
- VPS52 (VPS52 subunit of GARP complex)
- ZFR2 (zinc finger RNA binding protein 2)
- ZFYVE26 (zinc finger FYVE-type containing 26)
- ZKSCAN5 (zinc finger with KRAB and SCAN domains 5)
